GO term: fatty acid beta-oxidation using acyl-CoA oxidase
Species: Xenopus tropicalis
Database: Gene Ontology annotations
Description: A fatty acid beta-oxidation pathway in which the initial step, which converts an acyl-CoA to a trans-2-enoyl-CoA, is catalyzed by acyl-CoA oxidase; the electrons removed by oxidation pass directly to oxygen and produce hydrogen peroxide, which is cleaved by peroxisomal catalases. Fatty acid beta-oxidation begins with the addition of coenzyme A to a fatty acid, and ends when only two or three carbons remain (as acetyl-CoA or propionyl-CoA respectively).
Identifier: GO:0033540
Parent terms: is a fatty acid beta-oxidation
Aspect: biological process
Evidence codes: IBA biological aspect of ancestor; IEA electronic annotation

Genes annotated directly (4):
- acox1 (acyl-CoA oxidase 1, palmitoyl): acts upstream of or within, IEA | involved in, IBA
- acox2 (acyl-CoA oxidase 2, branched chain): involved in, IBA
- acox3 (acyl-CoA oxidase 3, pristanoyl): acts upstream of or within, IEA | involved in, IBA
- acoxl (acyl-CoA oxidase like): involved in, IBA
